Organism: Homo sapiens
Source: Enrichr library Jensen COMPARTMENTS
Set type: proteins located in a subcellular compartment
Resource: http://compartments.jensenlab.org/

Genes (30):
ATRX, BEND3, CBX1, CBX3, CBX5, CNOT12, DNMT3A, EED, EME1, ESCO2, FOXC1, H1-4, H1-5, H2AZ1, IKZF1, KMT5C, MACROH2A1, MPHOSPH8, NCAPD3, PCGF2, PSIP1, RNF2, SATB1, SIRT1, SIRT2,
SIRT6, SUZ12, TCP1, TRIM28, UHRF2

Set: Nuclear heterochromatin
